Organism: Mus musculus
Source: miEAA, GO Annotations indirect mature

microRNAs (2):
- mmu-miR-3103-3p
- mmu-miR-692

microRNA set: adrenomedullin binding (GO:1990409)
